Organism: Bos taurus
Source: Gene Ontology annotations
Aspect: molecular function
Evidence codes: IEA electronic annotation; ISS sequence or structural similarity

Genes annotated directly (3):
- AGO2 (argonaute RISC catalytic component 2): enables, IEA; ISS
- EIF3D (eukaryotic translation initiation factor 3 subunit D): enables, ISS; IEA
- EIF4E (eukaryotic translation initiation factor 4E): enables, ISS

GO term: mRNA cap binding
Binding to a 7-methylguanosine (m7G) group or derivative located at the 5' end of an mRNA molecule.
Identifier: GO:0098808
Parent terms: is a RNA cap binding; is a mRNA binding
